Organism: Homo sapiens
Source: Harmonizome dataset GeneSigDB Published Gene Signatures
Set type: PubMedID
Association: gene-PubMedID associations by PubMedID of publication reporting gene signature
Measurement: association by data aggregation

Genes (22):
- CCNA2 (cyclin A2)
- GUSB (glucuronidase beta)
- GADD45G (growth arrest and DNA damage inducible gamma)
- HEXB (hexosaminidase subunit beta)
- NAGLU (N-acetyl-alpha-glucosaminidase)
- CDC25C (cell division cycle 25C)
- GADD45B (growth arrest and DNA damage inducible beta)
- CDKN1C (cyclin dependent kinase inhibitor 1C)
- NRP1 (neuropilin 1)
- BRCA1 (BRCA1 DNA repair associated)
- CHEK1 (checkpoint kinase 1)
- BRCA2 (BRCA2 DNA repair associated)
- GLB1 (galactosidase beta 1)
- NEFH (neurofilament heavy chain)
- GADD45A (growth arrest and DNA damage inducible alpha)
- IDUA (alpha-L-iduronidase)
- MAN2B1 (mannosidase alpha class 2B member 1)
- MANBA (mannosidase beta)
- PAFAH1B3 (platelet activating factor acetylhydrolase 1b catalytic subunit 3)
- PRX (periaxin)
- CDC14A (cell division cycle 14A)
- GAA (alpha glucosidase)

Set: 15277230-Table4
Study: PMID:15277230
Link: http://genesigdb.org/genesigdb/signaturedetail.jsp?signatureId=15277230-Table4
